Pharyngeal Neoplasms
Homo sapiens, Rat Genome Database disease ontology annotations

Tumors or cancer of the PHARYNX.

Identifier: DOID:9002346
Synonyms: pharyngeal neoplasm; pharynx neoplasm; pharynx neoplasms
Parent terms: is a Pharyngeal Diseases; is a Otorhinolaryngologic Neoplasms
Child terms with annotated genes: pharynx cancer (179); Oropharyngeal Neoplasms (124); Hypopharyngeal Neoplasms (1); Nasopharyngeal Neoplasms (78)
Evidence codes: EXP inferred from experiment

Genes annotated directly (2):
- ADH1B (alcohol dehydrogenase 1B (class I), beta polypeptide): EXP from CTD PMID:18500343
- ADH7 (alcohol dehydrogenase 7 (class IV), mu or sigma polypeptide): EXP from CTD PMID:18500343

Further genes annotated to more specific terms (192):
AQP1, ARID1A, ARID2, ARID4B, ARID5B, ASPM, ATM, ATR, ATRX, BAP1, BCL11A, BCL2, BCOR, BCORL1, BRAF, BRCA1, BRD1, BTK, CALR, CCND1, CCND2, CD163, CDH1, CHRNA5, CLPTM1L,
CMTR2, CNTN6, CR2, CREBBP, CSF1R, CTPS1, CTTN, CXCL8, CXCR4, CYP2A6, CYP2E1, DAB2IP, DAPK1, DDR2, DTL, DTX4, EDNRA, EFHD1, EFNB2, EGFR, EN1, EP300, ERBB3, ERBIN, ERN1,
ESPL1, EZH2, FANCA, FANCM, FAT1, FBXW7, FGF16, FGFR2, FGFR3, FGFR4, FLT1, FOSL2, FOXO3, FOXP2, FUBP1, GAS2, GAS6, GINS2, GPX1, GRIN2A, GSTM1, GUCY1A1, H1-4, H2AC16, HLA-DQA1,
HLA-DQB1, HLA-DRB1, HNF1A, HOMER3, HRAS, IGFBP2, IL17RD, INSRR, IRX4, ISYNA1, ITGB4, JAG1, JAK2, JAK3, JMJD1C, KANSL1, KAT6A, KDM3A, KDM6A, KDM6B, KDR, KMT2C, KMT2D, KRT15, KRT5,
MAGI1, MAGI2, MAML3, MAP2K2, MAP2K4, MAPK14, MARCKS, MARK2, MECOM, MGA, MICA, MIER2, MIR132, MIR154, MIR155, MIR196A2, MIR222, MIR31, MIR423, MLC1, MMP2, MORF4L1, MST1R, MTUS1, MUC5B,
MYB, MYBL1, MYCBP, MYCN, NDRG1, NETO2, NFIB, NOS2, NOS3, NOTCH1, NSD1, NTRK3, PCSK1N, PDZK1, PIK3CA, PPIA, PRKDC, PTEN, PYGB, RAC1, RAD52, RASSF2, RBFOX2, SERPINF1, SETD2,
SLC24A3, SLC3A2, SLC7A5, SMARCA2, SMARCA4, SMARCB1, SMARCE1, SMC1A, SNRPD1, SNRPE, SNRPF, SNRPG, SOD2, SON, SOX11, SOX4, SPEN, SRC, SRCAP, ST3GAL4, STAG3L1, STAT3, TERT, TET2, TLK1,
TNFAIP3, TNFRSF19, TOP2A, TP53, TRPA1, UCHL1, UHRF1, VCAN, VEGFA, WIF1, WNT5B, WRAP53, XAGE1A, XPC, XRCC1, XRN2, ZIM2
